# Atrophic, patchy alopecia

Organism: Homo sapiens
Source: Human Phenotype Ontology gene annotations

Genes with this phenotype in their diseases (3):
- COL17A1 (collagen type XVII alpha 1 chain): Localized junctional epidermolysis bullosa (ORPHA:251393, frequent)
- IKBKG (inhibitor of nuclear factor kappa B kinase regulatory subunit gamma): incontinentia pigmenti (OMIM:308300)
- ITGB4 (integrin subunit beta 4): Localized junctional epidermolysis bullosa (ORPHA:251393, frequent)

Identifier: HP:0004529
Parent terms: is a Patchy alopecia
